GO term: regulation of bicellular tight junction assembly
Species: Rattus norvegicus
Database: Gene Ontology annotations
Description: Any process that modulates the frequency, rate or extent of tight junction assembly.
Identifier: GO:2000810
Synonyms: regulation of tight junction formation
Parent terms: is a regulation of cell junction assembly
Regulates: regulates bicellular tight junction assembly
Child terms with annotated genes: negative regulation of bicellular tight junction assembly (7); positive regulation of bicellular tight junction assembly (11)
Aspect: biological process
Evidence codes: IEA electronic annotation; IMP mutant phenotype; ISO sequence orthology; ISS sequence or structural similarity

Genes annotated directly (6):
- Fzd5 (frizzled class receptor 5): acts upstream of or within, ISO
- Gja1 (gap junction protein, alpha 1): involved in, IMP PMID:19509333
- Nedd4l (NEDD4 like E3 ubiquitin protein ligase): acts upstream of or within, ISO
- Pkp2 (plakophilin 2): involved in, IMP PMID:19509333
- Prkch (protein kinase C, eta): involved in, ISS; IEA; ISO
- Snai1 (snail family transcriptional repressor 1): involved in, IEA; ISO

Genes annotated directly: involved in, ISO (6):
- F11r (F11 receptor)
- Gpbar1 (G protein-coupled bile acid receptor 1)
- Myo1c (myosin 1C)
- Prkaca (protein kinase cAMP-activated catalytic subunit alpha)
- Snai2 (snail family transcriptional repressor 2)
- Tjp1 (tight junction protein 1)

Further genes annotated to more specific terms (18):
- Cldn1 (claudin 1)
- Nphp4 (nephrocystin 4)
- Mir142 (microRNA 142)
- Rock1 (Rho-associated coiled-coil containing protein kinase 1)
- Cldn5 (claudin 5)
- Il17a (interleukin 17A)
- Rac1 (Rac family small GTPase 1)
- Rps6 (ribosomal protein S6)
- Rock2 (Rho-associated coiled-coil containing protein kinase 2)
- Acvrl1 (activin A receptor like type 1)
- Gdf2 (growth differentiation factor 2)
- Nphp1 (nephrocystin 1)
- Gcg (glucagon)
- Epha2 (Eph receptor A2)
- Ikbkb (inhibitor of nuclear factor kappa B kinase subunit beta)
- Dsg3 (desmoglein 3)
- Mir105 (microRNA 105)
- Tnf (tumor necrosis factor)
